Organism: Drosophila melanogaster
Source: TransmiR v3, ChIP-seq

Level 1: binding at a predicted promoter (54):
- dme-bantam
- dme-let-7
- dme-mir-10
- dme-mir-100
- dme-mir-1003
- dme-mir-1006
- dme-mir-1013
- dme-mir-10404
- dme-mir-12
- dme-mir-125
- dme-mir-13b-2
- dme-mir-14
- dme-mir-184
- dme-mir-2279
- dme-mir-2282
- dme-mir-2283
- dme-mir-2489
- dme-mir-2493
- dme-mir-276a
- dme-mir-281-1
- dme-mir-281-2
- dme-mir-283
- dme-mir-303
- dme-mir-304
- dme-mir-306
- dme-mir-308
- dme-mir-315
- dme-mir-33
- dme-mir-3641
- dme-mir-3645
- dme-mir-375
- dme-mir-4940
- dme-mir-4942
- dme-mir-4944
- dme-mir-4949
- dme-mir-4955
- dme-mir-4956
- dme-mir-4957
- dme-mir-4958
- dme-mir-4960
- dme-mir-4962
- dme-mir-4968
- dme-mir-4978
- dme-mir-4981
- dme-mir-79
- dme-mir-9371
- dme-mir-9372
- dme-mir-9374
- dme-mir-9377
- dme-mir-967
- dme-mir-982
- dme-mir-986
- dme-mir-9b
- dme-mir-9c

Transcription factor: CG7099 (uncharacterized protein)
